Organism: Homo sapiens
Source: Orphanet rare diseases and associated genes

Associated genes (1):
- GLIS3 (GLIS family zinc finger 3): disease-causing germline mutation(s), PMID:16715098

Disease: Neonatal diabetes-congenital hypothyroidism-congenital glaucoma-hepatic fibrosis-polycystic kidneys syndrome
A rare genetic disease characterized by intrauterine growth retardation, permanent neonatal diabetes mellitus, and congenital hypothyroidism. Additional manifestations include congenital glaucoma, hepatic disease (hepatitis, fibrosis, and cirrhosis), polycystic kidneys, exocrine pancreatic dysfunction, sensorineural hearing impairment, developmental delay, and mild facial dysmorphism (such as flat nasal bridge, epicanthal folds, long philtrum, and low-set ears), among others.
Identifier: ORPHA:79118
Parent terms: is a Genetic cystic renal disease
